# NONHSAG023605

Organism: Homo sapiens
Source: miEAA, NPInter mature

microRNAs (7):
hsa-miR-493-5p, hsa-miR-199a-5p, hsa-miR-129-5p, hsa-miR-877-3p, hsa-miR-3129-5p, hsa-miR-154-3p, hsa-miR-199b-5p
